Organism: Homo sapiens
Source: GenCC gene-disease validity submissions

Genes (1):
- ARL6 (ARF like GTPase 6): strong (autosomal recessive, Labcorp Genetics (formerly Invitae)) PMID:19956407 PMID:20333246; strong (autosomal recessive, G2P) PMID:19956407 PMID:28130426

Disease: retinitis pigmentosa 55
Identifier: MONDO:0013312
